GO term: inositol-1,4,5-trisphosphate 6-kinase activity
Species: Drosophila melanogaster
Database: Gene Ontology annotations
Description: Catalysis of the reaction: 1D-myo-inositol 1,4,5-trisphosphate + ATP = 1D-myo-inositol 1,4,5,6-tetrakisphosphate + ADP + H+.
Identifier: GO:0000823
Parent terms: is a inositol trisphosphate kinase activity
Aspect: molecular function
Evidence codes: IDA direct assay

Genes annotated directly (1):
- Ipk2 (Inositol phosphate kinase 2): enables, IDA PMID:15322119
